GO term: kynurenine 3-monooxygenase activity
Species: Sus scrofa
Database: Gene Ontology annotations
Description: Catalysis of the reaction: L-kynurenine + H+ + NADPH + O2 = 3-hydroxy-L-kynurenine + H2O + NADP+.
Identifier: GO:0004502
Synonyms: kynurenine 3-hydroxylase activity
Parent terms: is a oxidoreductase activity, acting on paired donors, with incorporation or reduction of molecular oxygen, NAD(P)H as one donor, and incorporation of one atom of oxygen
Aspect: molecular function
Evidence codes: IBA biological aspect of ancestor; IEA electronic annotation; ISS sequence or structural similarity

Genes annotated directly (1):
- KMO (kynurenine 3-monooxygenase): enables, IEA; ISS; IBA
